microRNA set: GO0050908 detection of light stimulus involved in visual perception
Species: Homo sapiens
Database: miEAA, miRWalk GO mature

microRNAs (4):
hsa-miR-1-3p, hsa-miR-26b-5p, hsa-miR-335-5p, hsa-miR-9-5p
